Organism: Arabidopsis thaliana
Source: Gene Ontology annotations
Aspect: biological process
Further genes annotated only to more specific terms: 317
Evidence codes: IBA biological aspect of ancestor; IDA direct assay; IEA electronic annotation; IMP mutant phenotype

Genes annotated directly (11):
- AT2G42700 (vesicle docking protein): acts upstream of or within, IMP PMID:24118572 | involved in, IMP PMID:24118572
- AT5G24350 (neuroblastoma-amplified sequence protein): involved in, IMP PMID:24118572
- COPT5 (copper transporter 5): acts upstream of or within, IMP PMID:21692805
- PDF1A (peptide deformylase 1A): acts upstream of or within, IDA PMID:11733990
- PLSP1 (plastidic type i signal peptidase 1): acts upstream of or within, IMP PMID:20097790 | involved in, IEA; IBA
- SNX2a (sorting nexin 2A): acts upstream of or within, IMP PMID:21156856 | involved in, IEA
- SNX2b (sorting nexin 2B): acts upstream of or within, IMP PMID:21156856 | involved in, IEA
- TPP (thylakoid processing peptide): acts upstream of or within, IDA PMID:9422718 | involved in, IEA; IBA
- URED (urease accessory protein D): involved in, IMP PMID:16244137
- UREF (urease accessory protein F): involved in, IMP PMID:16244137
- UREG (urease accessory protein G): involved in, IMP PMID:16244137

Genes annotated directly: involved in, IEA (10):
- AT1G06200 (Peptidase S24/S26A/S26B/S26C family protein)
- AT1G23465 (Peptidase S24/S26A/S26B/S26C family protein)
- AT1G29960 (Peptidase S24/S26A/S26B/S26C family protein)
- AT1G34640 (peptidase)
- AT1G53530 (Peptidase S24/S26A/S26B/S26C family protein)
- AT2G31140 (Peptidase S24/S26A/S26B/S26C family protein)
- AT3G08980 (Peptidase S24/S26A/S26B/S26C family protein)
- AT4G40042 (Microsomal signal peptidase 12 kDa subunit (SPC12))
- AT5G09830 (BolA-like family protein)
- SPPA (signal peptide peptidase)

Genes annotated directly: involved in, IEA; IBA (12):
AE7, AT1G52600, AT2G22425, AT2G39960, AT3G05230, AT3G09380, AT3G15710, AT3G50845, AT4G04200, AT5G27430, MET18, Plsp2A

Genes annotated directly: involved in, IBA (16):
- AT2G36260 (Iron-sulfur cluster biosynthesis family protein)
- SPP
- NFU2 (NIFU-like protein 2)
- AT2G02770 (4'-phosphopantetheinyl transferase domain protein)
- AT5G13780 (Acyl-CoA N-acyltransferases (NAT) superfamily protein)
- AT1G15730 (Cobalamin biosynthesis CobW-like protein)
- NFU5 (NFU domain protein 5)
- AT2G02765 (L-aminoadipate-semialdehyde dehydrogenase-phosphopantetheinyl transferase)
- NFU4 (NFU domain protein 4)
- AT5G03905 (Iron-sulfur cluster biosynthesis family protein)
- NFU3 (NFU domain protein 3)
- NFU1 (NFU domain protein 1)
- AT4G00590 (N-terminal nucleophile aminohydrolases (Ntn hydrolases) superfamily protein)
- PTAC17 (plastid transcriptionally active 17)
- AT2G16710 (Iron-sulfur cluster biosynthesis family protein)
- MIA40 (Cox19-like CHCH family protein)

GO term: protein maturation
Any process leading to the attainment of the full functional capacity of a protein.
Identifier: GO:0051604
Parent terms: is a protein metabolic process; part of gene expression
Child terms with annotated genes: protein folding (224); N-terminal protein amino acid acetylation (11); peptide pheromone maturation (2); peptidyl-hypusine biosynthetic process (2); protein lipoylation (6); attachment of GPI anchor to protein (7); protein processing (34); protein-tetrapyrrole linkage (6); CAAX-box protein maturation (10); GPI anchored protein biosynthesis (27)
